# SMAD2 (SMAD family member 2) (part 4 of 7)

Organism: Homo sapiens
Source: GTRD 20.06
Method: at least one ChIP-seq meta-cluster of the factor in the promoter, -1000 to +100 bp from the transcription start site

Bound genes, continued:
ENSG00000279259 ENSG00000279275 ENSG00000279283 ENSG00000279288 ENSG00000279306 ENSG00000279320 ENSG00000279329 ENSG00000279340 ENSG00000279357 ENSG00000279362 ENSG00000279369 ENSG00000279393 ENSG00000279407 ENSG00000279423 ENSG00000279430 ENSG00000279443 ENSG00000279472 ENSG00000279490 ENSG00000279491 ENSG00000279539 ENSG00000279569 ENSG00000279579 ENSG00000279584 ENSG00000279591 ENSG00000279601
ENSG00000279605 ENSG00000279609 ENSG00000279613 ENSG00000279617 ENSG00000279629 ENSG00000279631 ENSG00000279637 ENSG00000279641 ENSG00000279656 ENSG00000279671 ENSG00000279673 ENSG00000279677 ENSG00000279689 ENSG00000279691 ENSG00000279692 ENSG00000279708 ENSG00000279711 ENSG00000279742 ENSG00000279753 ENSG00000279764 ENSG00000279771 ENSG00000279781 ENSG00000279791 ENSG00000279799 ENSG00000279809
ENSG00000279827 ENSG00000279840 ENSG00000279845 ENSG00000279859 ENSG00000279865 ENSG00000279879 ENSG00000279881 ENSG00000279886 ENSG00000279892 ENSG00000279901 ENSG00000279908 ENSG00000279930 ENSG00000279931 ENSG00000279962 ENSG00000279979 ENSG00000279988 ENSG00000280003 ENSG00000280023 ENSG00000280032 ENSG00000280040 ENSG00000280046 ENSG00000280083 ENSG00000280122 ENSG00000280129 ENSG00000280132
ENSG00000280138 ENSG00000280139 ENSG00000280151 ENSG00000280152 ENSG00000280160 ENSG00000280161 ENSG00000280168 ENSG00000280186 ENSG00000280187 ENSG00000280194 ENSG00000280211 ENSG00000280223 ENSG00000280225 ENSG00000280229 ENSG00000280232 ENSG00000280233 ENSG00000280254 ENSG00000280262 ENSG00000280264 ENSG00000280270 ENSG00000280277 ENSG00000280302 ENSG00000280303 ENSG00000280331 ENSG00000280364
ENSG00000280367 ENSG00000280414 ENSG00000280417 ENSG00000280426 ENSG00000280440 ENSG00000280530 ENSG00000280571 ENSG00000280607 ENSG00000280671 ENSG00000280717 ENSG00000280734 ENSG00000280778 ENSG00000280890 ENSG00000280893 ENSG00000280916 ENSG00000280987 ENSG00000280991 ENSG00000281010 ENSG00000281039 ENSG00000281162 ENSG00000281311 ENSG00000281325 ENSG00000281348 ENSG00000281501 ENSG00000281571
ENSG00000281676 ENSG00000281741 ENSG00000281808 ENSG00000281880 ENSG00000281937 ENSG00000282024 ENSG00000282199 ENSG00000282206 ENSG00000282278 ENSG00000282381 ENSG00000282413 ENSG00000282527 ENSG00000282682 ENSG00000282728 ENSG00000282732 ENSG00000282827 ENSG00000282836 ENSG00000282840 ENSG00000282870 ENSG00000282907 ENSG00000282933 ENSG00000282960 ENSG00000282978 ENSG00000282988 ENSG00000282995
ENSG00000282996 ENSG00000283010 ENSG00000283023 ENSG00000283064 ENSG00000283143 ENSG00000283151 ENSG00000283155 ENSG00000283156 ENSG00000283189 ENSG00000283196 ENSG00000283201 ENSG00000283208 ENSG00000283224 ENSG00000283228 ENSG00000283233 ENSG00000283234 ENSG00000283251 ENSG00000283263 ENSG00000283299 ENSG00000283321 ENSG00000283332 ENSG00000283352 ENSG00000283366 ENSG00000283402 ENSG00000283411
ENSG00000283430 ENSG00000283515 ENSG00000283518 ENSG00000283529 ENSG00000283549 ENSG00000283563 ENSG00000283577 ENSG00000283580 ENSG00000283590 ENSG00000283619 ENSG00000283627 ENSG00000283635 ENTPD1-AS1 ENTPD2 ENTPD3 ENTPD3-AS1 ENTPD4 ENTPD5 ENTPD6 ENTPD7 ENTR1 ENTREP2 ENTREP3 ENY2 EOGT
EOLA1 EOLA1-DT EOLA2 EOLA2-DT EOMES EP300 EP300-AS1 EP400 EP400P1 EPAS1 EPB41 EPB41L1 EPB41L2 EPB41L3 EPB41L4A EPB41L4A-AS3 EPB41L4B EPB41L5 EPC1 EPC1-AS1 EPC2 EPCAM EPCIP-AS1 EPDR1 EPG5
EPHA1 EPHA1-AS1 EPHA2 EPHA3 EPHA4 EPHA5 EPHA5-AS1 EPHA6 EPHA7 EPHB1 EPHB2 EPHB3 EPHB4 EPHB6 EPHX1 EPHX2 EPHX3 EPIC1 EPM2A EPM2A-DT EPM2AIP1 EPN1 EPN2 EPN3 EPOR
EPPK1 EPRS1 EPS15 EPS15-AS1 EPS15L1 EPS8 EPS8L1 EPS8L2 EPSTI1 ERAL1 ERAP1 ERAP2 ERBB2 ERBB3 ERBB4 ERBIN ERC1 ERC2 ERCC1 ERCC2 ERCC3 ERCC4 ERCC5 ERCC6 ERCC6L
ERCC6L2 ERCC6L2-AS1 ERCC8 EREG ERF ERG ERG28 ERGIC1 ERGIC2 ERGIC3 ERH ERI1 ERI2 ERI3 ERI3-IT1 ERICH1 ERICH5 ERICH6 ERICH6-AS1 ERLEC1 ERLIN1 ERLIN2 ERLN ERMAP ERMARD
ERMN ERMP1 ERN1 ERN2 ERO1A ERO1B ERP27 ERP29 ERP44 ERRFI1 ERV3-1 ERVH48-1 ERVK3-1 ERVMER34-1 ERVV-2 ESAM ESAM-AS1 ESCO1 ESCO2 ESD ESF1 ESPL1 ESPN ESPNL ESR1
ESR2 ESRG ESRP1 ESRP2 ESRRA ESRRB ESRRG ESS2 ESX1 ESYT1 ESYT2 ESYT3 ETAA1 ETF1 ETFA ETFB ETFBKMT ETFDH ETFRF1 ETHE1 ETNK1 ETNK1-DT ETNK2 ETNPPL ETS1
ETS2 ETV1 ETV2 ETV3 ETV4 ETV5 ETV6 ETV7 EVA1A EVA1C EVC EVC2 EVI5 EVI5L EVL EVPL EVPLL EVX1 EVX1-AS EWSAT1 EWSR1 EXD1 EXD2 EXD3 EXO1
EXO5 EXOC1 EXOC1L EXOC2 EXOC3 EXOC3L4 EXOC4 EXOC5 EXOC6 EXOC6B EXOC7 EXOC8 EXOG EXOSC1 EXOSC10 EXOSC2 EXOSC3 EXOSC4 EXOSC5 EXOSC6 EXOSC7 EXOSC8 EXOSC8P1 EXOSC9 EXPH5
EXT1 EXT2 EXTL1 EXTL2 EXTL3 EXTL3-AS1 EYA1 EYA2 EYA3 EYA4 EYS EZH1 EZH2 EZR F10-AS1 F11-AS1 F11R F12 F13A1 F2 F2R F2RL1 F3 F7 F8
FA2H FAABTP FAAH FAAP100 FAAP20 FAAP24 FABP3 FABP5 FABP5P3 FADD FADS1 FADS2 FADS3 FADS6 FAF1 FAF2 FAH FAHD1 FAHD2A FAHD2B FAIM FALEC FAM107A FAM107B FAM110A
FAM110B FAM110C FAM110D FAM111A FAM111A-DT FAM111B FAM114A1 FAM114A2 FAM117A FAM117B FAM120A FAM120AOS FAM120B FAM120C FAM124A FAM131A FAM131B FAM131B-AS2 FAM131C FAM133A FAM133B FAM135A FAM135B FAM13A FAM13B
FAM13C FAM149A FAM149B1 FAM149DP FAM151B FAM151B-DT FAM153CP FAM156A FAM157D FAM161A FAM161B FAM162A FAM162B FAM167A FAM168A FAM168B FAM169A FAM169BP FAM171A1 FAM171A2 FAM171B FAM174A FAM174A-DT FAM174B FAM174C
FAM178B FAM181B FAM184A FAM184B FAM185A FAM187A FAM193A FAM193B FAM199X FAM204A FAM20A FAM20C FAM215A FAM216A FAM217B FAM218A FAM219A FAM219B FAM21EP FAM220A FAM221A FAM221B FAM222A FAM222A-AS1 FAM222B
FAM227A FAM227B FAM228A FAM228B FAM229A FAM229B FAM230I FAM234A FAM234B FAM240C FAM241A FAM241B FAM24B FAM32A FAM3A FAM3C FAM43A FAM43B FAM47E FAM47E-STBD1 FAM50A FAM50B FAM53A FAM53B FAM66B
FAM66C FAM76A FAM76B FAM78B FAM81A FAM86B3P FAM86C1P FAM86C2P FAM86DP FAM86EP FAM86FP FAM86GP FAM86HP FAM86JP FAM86KP FAM88B FAM89A FAM89B FAM8A1 FAM91A1 FAM9B FAN1 FANCA FANCB FANCD2
FANCE FANCG FANCI FANCL FANCM FANK1 FAP FAR1 FAR2 FARP1 FARP2 FARS2 FARS2-AS1 FARSA FARSB FAS FASLG FASN FASTK FASTKD1 FASTKD2 FASTKD3 FASTKD4 FASTKD5 FAT1
FAT3 FAU FAUP4 FAXC FAXDC2 FBF1 FBH1 FBL FBLIM1 FBLN1 FBLN2 FBLN5 FBLN7 FBN1 FBN1-DT FBN2 FBN3 FBP1 FBRS FBRSL1 FBXL12 FBXL13 FBXL14 FBXL16 FBXL17
FBXL18 FBXL19 FBXL19-AS1 FBXL2 FBXL20 FBXL3 FBXL4 FBXL5 FBXL6 FBXL7 FBXL8 FBXL9P FBXO10 FBXO11 FBXO15 FBXO16 FBXO17 FBXO2 FBXO21 FBXO22 FBXO24 FBXO25 FBXO27 FBXO28 FBXO3
FBXO30 FBXO31 FBXO32 FBXO33 FBXO34 FBXO34-AS1 FBXO36 FBXO38 FBXO4 FBXO41 FBXO42 FBXO43 FBXO45 FBXO46 FBXO47 FBXO48 FBXO5 FBXO6 FBXO7 FBXO8 FBXO9 FBXW11 FBXW2 FBXW4 FBXW5
FBXW7 FBXW8 FBXW9 FCF1 FCGRT FCHO1 FCHO2 FCHSD1 FCHSD2 FCSK FDFT1 FDPS FDX1 FDX2 FDXACB1 FDXR FECH FEM1A FEM1B FEM1C FEN1 FENDRR FER FER1L4 FERD3L
FERMT1 FERMT2 FERRY3 FEZ2 FEZF1 FEZF1-AS1 FEZF2 FFAR2 FFAR4 FGD1 FGD3 FGD4 FGD5-AS1 FGD6 FGF1 FGF10 FGF11 FGF12 FGF12-AS2 FGF13 FGF13-AS1 FGF14 FGF14-AS2 FGF14-IT1 FGF16
FGF17 FGF18 FGF19 FGF2 FGF20 FGF22 FGF5 FGF8 FGF9 FGFBP3 FGFR1 FGFR1OP2 FGFR2 FGFR3 FGFR4 FGFRL1 FGGY FH FHAD1 FHDC1 FHIP1A FHIP1A-DT FHIP1B FHIP2A FHIP2B
FHIT FHL1P1 FHL2 FHL3 FHOD1 FHOD3 FIBCD1 FIBP FICD FIG4 FIGLA FIGN FIGNL1 FIGNL2-DT FILIP1 FILIP1L FILNC1 FIP1L1 FIRRE FIRRM FIS1 FITM2 FIZ1 FJX1 FKBP10
FKBP11 FKBP14 FKBP15 FKBP1A FKBP1B FKBP2 FKBP3 FKBP4 FKBP5 FKBP7 FKBP8 FKBP9 FKBPL FKRP FKTN FKTN-AS1 FLAD1 FLCN FLG-AS1 FLI1 FLII FLJ13224 FLJ16779 FLJ30679 FLJ38576
FLNA FLNB FLNC-AS1 FLOT1 FLOT2 FLRT2 FLRT2-AS1 FLRT3 FLT1 FLT3 FLT3LG FLT4 FLVCR1 FLVCR1-DT FLVCR2 FLVCR2-AS1 FLYWCH1 FLYWCH1-AS1 FLYWCH2 FMC1 FMC1-LUC7L2 FMN1 FMN2 FMNL1 FMNL1-AS1
FMNL2 FMNL3 FMO4 FMO5 FMR1 FN1 FN3K FN3KRP FNBP1 FNBP1L FNBP4 FNDC1 FNDC1-AS1 FNDC11 FNDC3A FNDC3B FNDC5 FNIP1 FNIP2 FNTA FNTB FO704657.1 FOCAD FOCAD-AS1 FOLR1
FOS FOSB FOSL1 FOSL2 FOXA1 FOXA2 FOXA3 FOXB1 FOXB2 FOXC1 FOXC2 FOXD1 FOXD3 FOXD3-AS1 FOXE1 FOXF1 FOXF2 FOXG1 FOXH1 FOXI2 FOXI3 FOXJ1 FOXJ2 FOXJ3 FOXK1
FOXK2 FOXL1 FOXL2NB FOXM1 FOXN2 FOXN3 FOXN3-AS1 FOXN4 FOXO1 FOXO3 FOXO4 FOXP1 FOXP2 FOXP4 FOXP4-AS1 FOXRED1 FOXRED2 FOXS1 FP565171.1 FPGS FPGT FPGT-TNNI3K FRA10AC1 FRAS1 FRAT1
FRAT2 FREM2 FRG1 FRG1-DT FRG1BP FRG1CP FRG1FP FRG1HP FRG1JP FRMD3 FRMD3-AS1 FRMD4A FRMD4B FRMD5 FRMD6 FRMD6-AS1 FRMD8 FRMPD1 FRMPD2 FRRS1 FRS2 FRS3 FRY FRYL FRZB
FSAF1 FSBP FSCN1 FSCN2 FSCN3 FSD1L FSHR FSIP1 FSIP2 FST FSTL1 FSTL3 FSTL5 FTCD FTCDNL1 FTH1 FTL FTO FTSJ1 FTSJ3 FTX FUBP1 FUBP3 FUCA1 FUCA2
FUNDC1 FUNDC2 FUOM FURIN FUS FUT2 FUT4 FUT8 FUZ FXN FXR1 FXR2 FXYD2 FXYD3 FXYD5 FXYD6 FXYD6-FXYD2 FXYD7 FYB2 FYCO1 FYN FYRD1 FYTTD1 FZD1 FZD10
FZD10-AS1 FZD2 FZD3 FZD4 FZD4-DT FZD5 FZD6 FZD7 FZD8 FZD9 FZR1 G0S2 G2E3 G3BP1 G3BP2 G6PC3 G6PD GAA GAB1 GAB2 GABARAP GABARAPL1 GABARAPL2 GABBR1 GABBR2
GABPA GABPB1 GABPB2 GABRA2 GABRA5 GABRA6 GABRB1 GABRB2 GABRB3 GABRE GABRG3 GABRP GABRQ GACAT3 GAD1 GAD2 GADD45A GADD45B GADD45G GADD45GIP1 GADL1 GAK GAL3ST1 GAL3ST4 GALC
GALE GALK1 GALK2 GALM GALNS GALNT1 GALNT10 GALNT11 GALNT12 GALNT13 GALNT14 GALNT16 GALNT17 GALNT18 GALNT2 GALNT3 GALNT4 GALNT6 GALNT7 GALNT7-DT GALNT8 GALNT9 GALNTL5 GALNTL6 GALR2
GALT GAMT GAN GANAB GANC GAP43 GAPDH GAPDHP22 GAPDHP50 GAPLINC GAPVD1 GAR1 GAR1-DT GAREM1 GAREM2 GARIN5A GARNL3 GARRE1 GARS1 GART GAS1 GAS1RR GAS2 GAS2L1 GAS2L3
GAS5 GAS6 GAS6-DT GAS7 GASK1A GASK1B-AS1 GATA2 GATA3 GATA3-AS1 GATA4 GATA5 GATA6 GATA6-AS1 GATAD1 GATAD2A GATAD2B GATB GATC GATD1 GATD1-DT GATM GAU1 GBA1 GBA1LP GBA2
GBE1 GBF1 GBGT1 GBP5 GBX1 GBX2 GBX2-AS1 GCA GCAT GCAWKR GCC1 GCC2 GCC2-AS1 GCDH GCFC2 GCGR GCH1 GCHFR GCLC GCLM GCM2 GCN1 GCNT1 GCNT2 GCOM1
GCSH GDAP1 GDAP1L1 GDAP2 GDE1 GDF10 GDF11 GDF15 GDF3 GDF5 GDF9 GDI1 GDI2 GDNF GDPD1 GDPD3 GDPD5 GDPGP1 GEM GEMIN2 GEMIN4 GEMIN5 GEMIN6 GEMIN7 GEMIN8
GEN1 GET1 GET3 GET4 GFAP GFER GFI1 GFI1B GFM1 GFM2 GFOD1 GFOD2 GFOD3P GFPT1 GFPT2 GFRA1 GFRA2 GFRA3 GFUS GFY GGA1 GGA2 GGA3 GGACT GGCT
GGCTP1 GGCX GGH GGN GGNBP2 GGPS1 GGT1 GGT6 GGT7 GGTA1 GHDC GHET1 GHR GHRH GHRHR GID4 GID8 GIGYF2 GIHCG GIMAP5 GIN1 GINM1 GINS1 GINS2 GINS3
GINS4 GIPC1 GIPC2 GIPR GIRGL GIT1 GIT2 GJA1 GJA4 GJB2 GJB3 GJB6 GJC1 GJC2 GJC3 GJD2 GJD2-DT GJD3 GJD4 GK GK5 GKAP1 GLA GLB1 GLB1L
GLB1L2 GLB1L3 GLCCI1 GLCE GLDC GLE1 GLG1 GLI1 GLI2 GLI3 GLI4 GLIPR1 GLIPR1L1 GLIPR1L2 GLIPR2 GLIS1 GLIS2 GLIS2-AS1 GLIS3 GLMN GLMP GLO1 GLOD4 GLOD5 GLRA1
GLRA3 GLRB GLRX GLRX2 GLRX3 GLRX5 GLS GLS2 GLT8D1 GLT8D2 GLTC1 GLTP GLUD1 GLUD1P2 GLUD1P3 GLUL GLYATL1 GLYCTK GLYR1 GM2A GMCL1 GMDS GMDS-DT GMEB1 GMEB2
GMFB GMFG GMIP GMNC GMNN GMPPA GMPPB GMPR GMPR2 GMPS GNA11 GNA12 GNA13 GNA14 GNA14-AS1 GNAI1 GNAI2 GNAI3 GNAL GNAO1 GNAO1-DT GNAQ GNAS GNAS-AS1 GNAT1
GNAT2 GNAZ GNB1 GNB1-DT GNB1L GNB2 GNB4 GNB5 GNE GNG10 GNG12 GNG12-AS1 GNG2 GNG3 GNG4 GNG5 GNG7 GNG8 GNGT1 GNGT2 GNL1 GNL2 GNL3 GNL3L GNMT
GNPAT GNPDA1 GNPDA2 GNPNAT1 GNPTAB GNPTG GNRHR2 GNS GOLGA1 GOLGA2 GOLGA2P5 GOLGA3 GOLGA4 GOLGA4-AS1 GOLGA5 GOLGA7 GOLGA7B GOLGA7B-DT GOLGA8A GOLGA8B GOLGB1 GOLIM4 GOLM1 GOLM2 GOLPH3
GOLPH3L GOLT1A GOLT1B GON4L GON7 GOPC GORAB GORAB-AS1 GORASP1 GORASP2 GOSR1 GOSR2 GOT1 GOT1-DT GOT2 GOT2P7 GP2 GPA33 GPAA1 GPALPP1 GPAM GPANK1 GPAT3 GPAT4 GPATCH11
GPATCH2 GPATCH2L GPATCH3 GPATCH4 GPATCH8 GPBP1 GPBP1L1 GPC1 GPC1-AS1 GPC2 GPC3 GPC4 GPC5 GPC5-AS1 GPC6 GPCPD1 GPD1 GPD1L GPD2 GPHA2 GPHB5 GPHN GPHRA GPHRB GPI
GPKOW GPLD1 GPM6A GPM6B GPN1 GPN2 GPN3 GPNMB GPR107 GPR108 GPR12 GPR135 GPR137 GPR137C GPR139 GPR143 GPR146 GPR148 GPR155 GPR156 GPR158 GPR160 GPR161 GPR162 GPR176
GPR176-DT GPR180 GPR183 GPR19 GPR199P GPR27 GPR37 GPR37L1 GPR39 GPR50 GPR50-AS1 GPR55 GPR6 GPR63 GPR75 GPR75-ASB3 GPR78 GPR83 GPR85 GPRASP1 GPRASP2 GPRASP3 GPRC5A GPRC5B GPRC5C
GPRIN1 GPRIN2 GPRIN3 GPS1 GPS2 GPS2P2 GPSM1 GPSM2 GPSM3 GPT2 GPX1 GPX3 GPX4 GPX8 GRAMD1A GRAMD1B GRAMD1C GRAMD2A GRAMD2B GRAMD4 GRAP2 GRB10 GRB14 GRB2 GRB7
GREB1 GREB1L GREB1L-DT GREM1 GREM2 GREP1 GRHL1 GRHL2 GRHL2-DT GRHL3 GRHPR GRIA1 GRIA2 GRID1 GRID2 GRID2IP GRIFIN GRIK1 GRIK3 GRIK4 GRIN2A GRIN2B GRIN2C GRIN2D GRINA
GRIP1 GRIPAP1 GRK2 GRK3 GRK3-AS1 GRK4 GRK5 GRK5-AS1 GRK6 GRM1 GRM2 GRM3 GRM7 GRM7-AS1 GRM8 GRN GRPEL1 GRPEL2 GRPR GRSF1 GRTP1 GRWD1 GS1-204I12.4 GS1-24F4.2 GS1-279B7.1
GSAP GSC GSDMA GSDMD GSDME GSE1 GSE1-AS1 GSEC GSG1L GSK3A GSK3B GSK3B-DT GSKIP GSN GSPT1 GSPT2 GSR GSS GSTA4 GSTCD GSTK1 GSTM2 GSTM3 GSTM4 GSTO1
GSTO2 GSTP1 GSTZ1 GTF2A1 GTF2A1-AS1 GTF2A2 GTF2B GTF2E1 GTF2E2 GTF2F1 GTF2F2 GTF2H1 GTF2H3 GTF2H4 GTF2H5 GTF2I GTF2IP12 GTF2IP4 GTF2IRD1 GTF2IRD1P1 GTF2IRD2B GTF3A GTF3C1 GTF3C2 GTF3C2-AS2
GTF3C3 GTF3C4 GTF3C5 GTF3C6 GTF3C6P3 GTPBP1 GTPBP2 GTPBP3 GTPBP4 GTPBP6 GTPBP8 GTSE1 GTSE1-DT GUCA2A GUCD1 GUCY1A1 GUCY1A2 GUCY1B1 GUCY1B2 GUF1 GUK1 GULP1 GUSB GUSBP1 GUSBP11
GUSBP2 GUSBP5 GVQW3 GXYLT1 GXYLT2 GYG1 GYG2 GYPB GYS1 GZF1 GZMH GZMK GZMM H1-10 H1-2 H1-3 H1-4 H1-5 H1-9P H2AC10P H2AC11 H2AC12 H2AC13 H2AC14 H2AC15
H2AC16 H2AC17 H2AC20 H2AC21 H2AC25 H2AC4 H2AC6 H2AC7 H2AC8 H2AJ H2AX H2AZ1 H2AZ2 H2AZ2-DT H2BC10 H2BC11 H2BC12 H2BC13 H2BC14 H2BC15 H2BC16P H2BC17 H2BC18 H2BC20P H2BC21
H2BC26 H2BC3 H2BC4 H2BC5 H2BC6 H2BC7 H2BC8 H2BC9 H2BP1 H3-3A H3-3B H3C1 H3C10 H3C11 H3C12 H3C13 H3C4 H3C6 H3C7 H3C9P H4C1 H4C11 H4C12 H4C13 H4C16
H4C2 H4C3 H4C4 H4C5 H4C6 H4C8 H6PD HAAO HABP2 HABP4 HACD1 HACD2 HACD3 HACD4 HACE1 HACL1 HACL2 HADH HADHA HADHB HAGH HAGHL HAGLR HAND1 HAND2
HAND2-AS1 HAP1 HAPLN1 HAPLN3 HAPLN4 HAPSTR1 HAPSTR2 HAR1B HARBI1 HARS1 HARS2 HAS2 HAS2-AS1 HAS3 HASPIN HAT1 HAUS1 HAUS2 HAUS3 HAUS4 HAUS5 HAUS5-DT HAUS6 HAUS7 HAUS8
HAVCR2 HAX1 HBA1 HBEGF HBM HBP1 HBS1L HCAR1 HCCS HCCS-DT HCFC1 HCFC1R1 HCFC2 HCG15 HCG18 HCG20 HCG25 HCG27 HCG9 HCN1 HCN3 HCP5 HCRT HDAC1 HDAC10
HDAC11 HDAC11-AS1 HDAC2 HDAC3 HDAC4 HDAC4-AS1 HDAC5 HDAC6 HDAC7 HDAC8 HDAC9 HDDC2 HDDC3 HDGF HDGFL2 HDGFL3 HDHD2 HDHD3 HDHD5 HDHD5-AS1 HDIP1 HDLBP HDX HEATR1 HEATR3
HEATR5A HEATR5A-DT HEATR5B HEATR6 HEBP1 HEBP2 HECA HECTD1 HECTD2 HECTD3 HECTD4 HECW2 HECW2-AS1 HEG1 HEIH HELB HELLS HELQ HELZ HELZ2 HEMK1 HEMK2 HERC1 HERC2P2 HERC3
HERC4 HERC5 HERC6 HERPUD1 HERPUD2 HERPUD2-AS1 HES1 HES2 HES4 HES6 HES7 HESX1 HEXA HEXA-AS1 HEXB HEXD HEXIM1 HEXIM2 HEXIM2-AS2 HEY1 HEY2 HEY2-AS1 HEYL HFE HFM1
HGD HGFAC HGH1 HGS HGSNAT HHAT HHATL HHEX HHIP HHIP-AS1 HIBADH HIBCH HIC1 HID1 HIF1A HIF1A-AS3 HIF1AN HIF3A HIGD1A HIGD2A HIGD2B HIKESHI HILPDA HILPDA-AS1 HINFP
HINT1 HINT2 HINT3 HIP1 HIP1R HIPK1 HIPK1-AS1 HIPK2 HIPK3 HIRA HIRIP3 HISLA HIST1H3B HIST1H3C HIST2H2AA3 HIST2H2AA4 HIVEP1 HIVEP2 HIVEP3 HJURP HK1 HK2 HK2-DT HK3 HLA-A
HLA-B HLA-C HLA-DMA HLA-DMB HLA-E HLA-F HLA-F-AS1 HLA-H HLA-L HLA-V HLCS HLCS-AS1 HLF HLTF HLTF-AS1 HLX HLX-AS1 HM13 HM13-AS1 HMBOX1 HMBS HMCES HMCN1 HMCN2 HMG20A
HMG20B HMGA1 HMGA2 HMGB1 HMGB1P5 HMGB2 HMGB3 HMGB3P22 HMGB4 HMGCL HMGCLL1 HMGCR HMGCS1 HMGN1 HMGN1P12 HMGN1P32 HMGN2 HMGN3 HMGN3-AS1 HMGN4 HMGN5 HMGXB3 HMGXB4 HMMR HMOX1
HMOX2 HMSD HMX1 HMX2 HMX3 HNF4A HNF4G HNRNPA0 HNRNPA1 HNRNPA2B1 HNRNPA3 HNRNPA3P7 HNRNPAB HNRNPC HNRNPCP8 HNRNPD HNRNPDL HNRNPF HNRNPH1 HNRNPH2 HNRNPH3 HNRNPK HNRNPL HNRNPLL HNRNPM
HNRNPR HNRNPU HNRNPUL1 HNRNPUL2 HNRNPUL2-BSCL2 HOATZ HOGA1 HOMER1 HOMER2 HOMER3 HOMEZ HOOK1 HOOK2 HOOK3 HOPX HORMAD2 HORMAD2-AS1 HOTAIR HOTAIRM1 HOXA-AS3 HOXA1 HOXA10 HOXA10-AS HOXA10-HOXA9 HOXA11
HOXA11-AS HOXA13 HOXA2 HOXA3 HOXA4 HOXA5 HOXA6 HOXA7 HOXA9 HOXB-AS1 HOXB-AS3 HOXB13 HOXB2 HOXB3 HOXB5 HOXB6 HOXB7 HOXB8 HOXB9 HOXC-AS1 HOXC-AS2 HOXC10 HOXC13 HOXC13-AS HOXC4
HOXC5 HOXC6 HOXC9 HOXD1 HOXD10 HOXD11 HOXD13 HOXD3 HOXD8 HP1BP3 HPAT5 HPCA HPCAL1 HPCAL4 HPF1 HPGD HPN HPR HPRT1 HPS1 HPS3 HPS4 HPS5 HPS6 HPSE
HR HRAS HRCT1 HRH1 HRK HROB HS1BP3 HS2ST1 HS3ST1 HS3ST2 HS3ST3A1 HS3ST3B1 HS3ST4 HS3ST5 HS6ST1 HS6ST3 HSBP1 HSBP1L1 HSCB HSD11B1-AS1 HSD11B1L HSD11B2 HSD17B1 HSD17B1-AS1 HSD17B10
HSD17B11 HSD17B12 HSD17B14 HSD17B4 HSD17B6 HSD17B7 HSD17B7P2 HSD17B8 HSD3B7 HSD52 HSDL1 HSDL2 HSF1 HSF2 HSF2BP HSF4 HSP90AA1 HSP90AB1 HSP90B1 HSPA12A HSPA12A-AS1 HSPA13 HSPA14 HSPA1A HSPA1B
HSPA1L HSPA2 HSPA2-AS1 HSPA4 HSPA4L HSPA5 HSPA5-DT HSPA6 HSPA8 HSPA8P3 HSPA9 HSPB1 HSPB6 HSPB8 HSPB9 HSPBAP1 HSPBP1 HSPD1 HSPE1 HSPE1-MOB4 HSPH1 HTATIP2 HTATSF1 HTD2 HTR1B
HTR1D HTR1E HTR3E HTR5A HTR7 HTR7P1 HTRA2 HTRA3 HTT HTT-AS HUNK HUS1 HUWE1 HVCN1 HYAL1 HYAL2 HYAL3 HYCC1 HYCC2 HYDIN HYI HYI-AS1 HYKK HYLS1 HYMAI
HYOU1 HYPK IAH1 IARS1 IBA57 IBA57-DT IBTK ICA1 ICA1L ICAM1 ICAM3 ICAM4 ICAM4-AS1 ICAM5 ICE1 ICE2 ICMT ICMT-DT ID1 ID2 ID2-AS1 ID3 ID4 IDE IDH1
IDH1-AS1 IDH2 IDH3A IDH3B IDH3G IDI1 IDNK IDO1 IDS IDUA IER2 IER3 IER3IP1 IER5 IER5L IFFO1 IFFO2 IFI16 IFI27L1 IFI27L2 IFI30 IFI35 IFI6 IFIH1 IFIT1
IFIT3 IFIT5 IFITM1 IFITM10 IFITM2 IFITM3 IFNAR1 IFNAR2 IFNGR1 IFNGR2 IFNLR1 IFRD1 IFRD2 IFT122 IFT140 IFT172 IFT20 IFT22 IFT25 IFT27 IFT38 IFT43 IFT46 IFT52 IFT54
IFT56 IFT57 IFT70A IFT70B IFT74 IFT74-AS1 IFT80 IFT81 IFT88 IFTAP IGBP1 IGDCC3 IGDCC4 IGF1R IGF2 IGF2BP1 IGF2BP2 IGF2BP3 IGF2R IGFALS IGFBP1 IGFBP2 IGFBP3 IGFBP4 IGFBP5
IGFBP6 IGFBP7 IGFBPL1 IGFL4 IGFLR1 IGHMBP2 IGLJCOR18 IGLV7-46 IGSF1 IGSF10 IGSF11 IGSF11-AS1 IGSF3 IGSF5 IGSF8 IGSF9 IGSF9B IHH IK IKBIP IKBKB IKBKB-DT IKBKE IKBKG IKZF2
IKZF3 IKZF4 IKZF5 IL10RA IL10RB IL11 IL11RA IL12A IL12A-AS1 IL12B IL12RB1 IL13RA1 IL15 IL15RA IL17C IL17D IL17RA IL17RB IL17RC IL17RD IL17RE IL18 IL18R1 IL1A IL1R1
IL1R2 IL1RAP IL20 IL20RA IL23A IL27RA IL31RA IL32 IL33R IL4I1 IL4R IL5 IL5RA IL6 IL6R IL6ST IL6ST-DT IL7 IL7R IL9R ILDR1 ILDR2 ILF2 ILF3 ILF3-DT
ILK ILKAP ILRUN ILRUN-AS1 IMMP1L IMMP2L IMMT IMP3 IMP4 IMPA1 IMPA2 IMPACT IMPDH1 IMPDH2 IMPG1 INA INAFM1 INAVA INCA1 INCENP INF2 ING1 ING2 ING2-DT ING3
ING4 ING5 INHA INHBA INHBB INHBE INIP INKA1 INKA2 INKA2-AS1 INMT INMT-MINDY4 INO80 INO80B INO80B-WBP1 INO80C INO80D INO80E INPP1 INPP4A INPP4B INPP5A INPP5B INPP5E INPP5F
INPP5J INPP5K INPPL1 INSIG1 INSIG1-DT INSIG2 INSM1 INSM2 INSR INSYN1 INTS1 INTS10 INTS11 INTS12 INTS13 INTS14 INTS15 INTS2 INTS3 INTS4 INTS5 INTS6 INTS6-AS1 INTS6L INTS6L-AS1
INTS7 INTS8 INTS9 INTU INVS IP6K1 IP6K2 IPCEF1 IPMK IPO11 IPO13 IPO4 IPO5 IPO7 IPO8 IPO9-AS1 IPPK IQANK1 IQCB1 IQCC IQCE IQCH IQCH-AS1 IQCK IQGAP1
IQGAP2 IQGAP3 IQSEC1 IQSEC2 IQUB IRAG1 IRAG1-AS1 IRAK1 IRAK1BP1 IRAK4 IREB2 IRF1 IRF2 IRF2-DT IRF2BP1 IRF2BP2 IRF2BPL IRF3 IRF4 IRF5 IRF6 IRF7 IRF8 IRF9 IRGQ
IRS1 IRS2 IRX1 IRX2 IRX3 IRX4 IRX5 IRX6 ISCA1 ISCA2 ISCU ISG15 ISG20 ISG20L2 ISL1 ISL1-DT ISL2 ISLR2 ISLR2-AS1 ISM1 ISM2 ISOC1 ISOC2 IST1 ISY1
ISY1-RAB43 ISYNA1 ITCH ITFG1 ITFG2 ITFG2-AS1 ITGA1 ITGA10 ITGA2 ITGA2-AS1 ITGA2B ITGA3 ITGA4 ITGA5 ITGA6 ITGA7 ITGA8 ITGA9 ITGA9-AS1 ITGAE ITGAL ITGAV ITGB1 ITGB1-DT ITGB1BP1
ITGB2 ITGB3 ITGB3BP ITGB4 ITGB5 ITGB8 ITIH1 ITIH3 ITIH5 ITK ITLN2 ITM2A ITM2B ITM2C ITPA ITPK1 ITPKA ITPKB ITPKC ITPR1 ITPR1-DT ITPR2 ITPR3 ITPRID1 ITPRID2
ITPRIP ITPRIPL2 ITSN1 ITSN2 IVD IVL IVNS1ABP IWS1 IZUMO1 IZUMO2 IZUMO4 JADE1 JADE2 JADE3 JAG1 JAG2 JAGN1 JAK1 JAK2 JAK3 JAKMIP1 JAKMIP1-DT JAKMIP2 JAM2 JAM3
JARID2 JARID2-AS1 JAZF1 JCAD JDP2 JHY JKAMP JMJD1C JMJD1C-AS1 JMJD4 JMJD6 JMJD7 JMJD7-PLA2G4B JMJD8 JMY JOSD1 JOSD2 JPH1 JPH2 JPT1 JPT2 JPX JRK JRKL JSRP1
JTB JTB-DT JUN JUNB JUND JUP KALRN KANK1 KANK2 KANK3 KANK4 KANSL1 KANSL1-AS1 KANSL1L KANSL2 KANSL3 KANTR KARS1 KAT14 KAT2A KAT2B KAT5 KAT6A KAT6B KAT7
KAT8 KATNA1 KATNAL1 KATNAL2 KATNB1 KATNBL1 KATNIP KAZALD1 KAZALD1-DT KAZN KAZN-AS1 KBTBD11-OT1 KBTBD2 KBTBD3 KBTBD4 KBTBD6 KBTBD6-DT KBTBD7 KBTBD8 KCMF1 KCNA1 KCNA2 KCNA3 KCNAB1 KCNAB2
KCNB1 KCNB2 KCNC1 KCNC2 KCNC3 KCNC4 KCND1 KCNE3 KCNE4 KCNE5 KCNF1 KCNG1 KCNG3 KCNH1 KCNH2 KCNH5 KCNH6 KCNH7 KCNH8 KCNIP1 KCNIP1-AS1 KCNIP2 KCNIP2-AS1 KCNIP3 KCNIP4
KCNJ10 KCNJ11 KCNJ13 KCNJ16 KCNJ2 KCNJ2-AS1 KCNJ4 KCNJ5 KCNJ6 KCNJ8 KCNK1 KCNK10 KCNK12 KCNK13 KCNK15 KCNK2 KCNK3 KCNK5 KCNK6 KCNMA1 KCNMB2 KCNMB4 KCNN2 KCNN3 KCNQ1-AS1
KCNQ1DN KCNQ1OT1 KCNQ2 KCNQ3 KCNQ4 KCNQ5 KCNRG KCNS1 KCNS2 KCNS3 KCNT1 KCNT2 KCNV1 KCNV2 KCP KCTD1 KCTD10 KCTD11 KCTD12 KCTD13 KCTD14 KCTD15 KCTD16 KCTD17 KCTD18
KCTD19 KCTD2 KCTD20 KCTD21 KCTD21-AS1 KCTD3 KCTD5 KCTD6 KCTD7 KCTD8 KCTD9 KDELR1 KDELR2 KDELR3 KDF1 KDM1A KDM1B KDM2A KDM2B KDM3A KDM3B KDM4A KDM4B KDM4C KDM4D
KDM5A KDM5B KDM5C KDM6A KDM6B KDM7A KDM7A-DT KDM8 KDR KDSR KDSR-DT KEAP1 KEL KGD4 KHDC1 KHDC1-AS1 KHDC4 KHDRBS1 KHDRBS2 KHDRBS3 KHK KHNYN KHSRP KIAA0040 KIAA0232
KIAA0319 KIAA0319L KIAA0513 KIAA0586 KIAA0753 KIAA0825 KIAA0930 KIAA1143 KIAA1191 KIAA1191P2 KIAA1217 KIAA1328 KIAA1549 KIAA1586 KIAA1614 KIAA1671 KIAA1958 KIAA2012 KIAA2013 KICS2 KIDINS220 KIF11 KIF13A KIF13B KIF14
KIF15 KIF16B KIF17 KIF18A KIF18B KIF19 KIF1A KIF1B KIF1C KIF20A KIF20B KIF21A KIF21B KIF22 KIF23 KIF23-AS1 KIF25 KIF26A KIF26B KIF26B-AS1 KIF27 KIF2A KIF2C KIF3A KIF3B
KIF4A KIF5A KIF5B KIF5C KIF6 KIF7 KIF9 KIFAP3 KIFBP KIFC1 KIFC2 KIFC3 KIN KIRREL1 KIRREL3 KIRREL3-AS3 KIT KITLG KIZ KLC1 KLC2 KLC3 KLC4 KLF10 KLF11
KLF13 KLF14 KLF15 KLF16 KLF2 KLF2-DT KLF3 KLF4 KLF6 KLF7 KLF8 KLHDC1 KLHDC10 KLHDC2 KLHDC3 KLHDC4 KLHDC7A KLHDC8A KLHDC8B KLHDC9 KLHL11 KLHL12 KLHL13 KLHL14 KLHL17
KLHL18 KLHL2 KLHL20 KLHL21 KLHL22 KLHL24 KLHL25 KLHL26 KLHL27 KLHL28 KLHL29 KLHL3 KLHL32 KLHL33 KLHL35 KLHL36 KLHL38 KLHL4 KLHL41 KLHL42 KLHL5 KLHL6 KLHL6-AS1 KLHL7 KLHL8
KLHL9 KLK10 KLK11 KLK6 KLK8 KLKB1 KLLN KLRG1 KLRG2 KLRK1 KMT2A KMT2B KMT2C KMT2D KMT2E KMT5A KMT5B KMT5C KNDC1 KNL1 KNOP1 KNSTRN KNTC1 KPNA1 KPNA2
KPNA3 KPNA4 KPNA5 KPNA6 KPNB1 KPNB1-DT KPTN KRABD2 KRABD3 KRABD4 KRABD5 KRAS KRCC1 KREMEN2 KRI1 KRIT1 KRR1 KRT10 KRT10-AS1 KRT13 KRT15 KRT18 KRT18P12 KRT18P51 KRT19
KRT19P2 KRT222 KRT23 KRT3 KRT4 KRT5 KRT7 KRT7-AS KRT72 KRT73-AS1 KRT8 KRT80 KRT86 KRT87P KRT8P3 KRTAP10-12 KRTAP10-5 KRTAP12-3 KRTAP13-3 KRTAP3-1 KRTAP5-7 KRTAP5-AS1 KRTCAP2 KRTCAP3 KSR1
KSR2 KTI12 KTN1 KTN1-AS1 KXD1 KY KYAT1 KYAT3 L1TD1 L2HGDH L3HYPDH L3MBTL1 L3MBTL2 L3MBTL3 L3MBTL4 LACC1 LACTB LACTB2 LACTB2-AS1 LAD1 LAGE3 LAMA1 LAMA2 LAMA3 LAMA4
LAMA5 LAMB1 LAMB2 LAMB3 LAMC1 LAMC2 LAMC3 LAMP1 LAMP2 LAMP3 LAMP5-AS1 LAMTOR1 LAMTOR2 LAMTOR3 LAMTOR4 LAMTOR5 LAMTOR5-AS1 LANCL1 LANCL2 LAP3 LAPTM4A LAPTM4B LARGE1 LARGE1-AS1 LARGE2
LARP1 LARP1B LARP4 LARP4B LARP4B-DT LARP6 LARP7 LARS1 LARS2 LAS1L LASP1 LATS1 LATS2 LAYN LBH LBHD1 LBR LBX1 LBX1-AS1 LBX2 LBX2-AS1 LCA5 LCA5L LCDR LCEP1
LCIIAR LCK LCLAT1 LCMT1 LCMT1-AS1 LCMT1-AS2 LCMT2 LCN8 LCOR LCORL LCP1 LCT LDAF1 LDAH LDB1 LDC1P LDHA LDHB LDHC LDHD LDLR LDLRAD3 LDLRAD4 LDLRAD4-AS1 LDLRAP1
LDOC1 LEF1 LEF1-AS1 LEFTY1 LEFTY2 LEKR1 LEMD1 LEMD1-DT LEMD2 LEMD3 LENG1 LENG8 LENG8-AS1 LENG9 LEO1 LEPR LEPROT LEPROTL1 LERFS LETM1 LETM2 LETMD1 LFNG LGALS1 LGALS12
LGALS3 LGALS3BP LGALS4 LGALS7B LGALS8 LGALS8-AS1 LGALSL LGI1 LGI2 LGI3 LGI4 LGMN LGR4 LGR4-AS1 LGR5 LGR6 LHFPL2 LHFPL4 LHFPL5 LHFPL6 LHPP LHX1 LHX1-DT LHX2 LHX3
LHX4 LHX5 LHX6 LHX8 LHX9 LIAS LIAT1 LIF LIF-AS1 LIFR LIFR-AS1 LIG1 LIG3 LIG4 LILRB3 LIMA1 LIMCH1 LIMD1 LIMD2 LIMK1 LIMK2 LIMS1 LIMS2 LIN28A LIN28B
LIN28B-AS1 LIN37 LIN52 LIN54 LIN7A LIN7B LIN7C LIN9 LINC-PINT LINC00051 LINC00052 LINC00112 LINC00160 LINC00173 LINC00216 LINC00237 LINC00240 LINC00261 LINC00323 LINC00327 LINC00336 LINC00339 LINC00355 LINC00365 LINC00397
LINC00410 LINC00426 LINC00434 LINC00445 LINC00457 LINC00458 LINC00462 LINC00466 LINC00467 LINC00471 LINC00472 LINC00479 LINC00484 LINC00485 LINC00491 LINC00513 LINC00520 LINC00533 LINC00536 LINC00540 LINC00554 LINC00567 LINC00571 LINC00574 LINC00575
LINC00612 LINC00616 LINC00629 LINC00632 LINC00642 LINC00652 LINC00656 LINC00662 LINC00665 LINC00667 LINC00670 LINC00680 LINC00690 LINC00691 LINC00836 LINC00838 LINC00839 LINC00847 LINC00853 LINC00857 LINC00858 LINC00867 LINC00869 LINC00870 LINC00871
LINC00877 LINC00881 LINC00885 LINC00886 LINC00896 LINC00898 LINC00901 LINC00907 LINC00908 LINC00910 LINC00911 LINC00921 LINC00933 LINC00937 LINC00939 LINC00940 LINC00941 LINC00954 LINC00957 LINC00958 LINC00960 LINC00964 LINC01003 LINC01010 LINC01011
LINC01012 LINC01028 LINC01038 LINC01082 LINC01089 LINC01091 LINC01097 LINC01101 LINC01108 LINC01111 LINC01115 LINC01116 LINC01117 LINC01124 LINC01126 LINC01128 LINC01134 LINC01140 LINC01143 LINC01144 LINC01145 LINC01149 LINC01152 LINC01159 LINC01162
LINC01168 LINC01179 LINC01194 LINC01206 LINC01210 LINC01224 LINC01229 LINC01231 LINC01260 LINC01266 LINC01270 LINC01271 LINC01273 LINC01275 LINC01278 LINC01280 LINC01285 LINC01303 LINC01305 LINC01315 LINC01331 LINC01336 LINC01348 LINC01356 LINC01359
